# ZNF275 (zinc finger protein 275)

Organism: Homo sapiens
Source: ChEA3 tissue library, breast
Content: genes co-expressed with the factor in samples of this tissue

Co-expressed genes (300):
MTR, CSRNP2, RIPOR1, RP5-934G17.6, MARK3P3, RP11-434C1.6, XXBAC-B476C20.10, BNIP3P38, RPL23AP30, AHCYP8, HNRNPA1P73, PHF13, BTF3P5, AC000374.1, RBM44, RP11-342M1.6, LYPD8, LY9, DUTP1, RPL21P66, MTND6P18, SBF1P1, KRT18P32, OR4Q3, RP11-2H8.4,
RP11-330L19.2, RP11-713H12.2, CTC-458A3.1, ZZEF1, CYCSP38, RP11-490K7.1, IMPDH1P4, PPIAP16, HNRNPKP2, RP11-267J23.1, CLEC19A, PTH2, RP11-162A23.5, UBA52P7, SBF1, ACTMAP, MTCYBP3, PRKXP1, PCNPP5, CALML6, RPL21P43, RP3-468K18.7, TAOK2, ARIH1, TRAV8-2,
CTD-2014B16.2, CENPC, PBXIP1, AMY2A, UROC1, GXYLT1P6, AGGF1P1, RPL31P7, MYL6P5, GAPDHP27, SPOCK2, GNL1, RPL31P59, LRRC47, EEF1A1P21, CYLC2, TDRD3, AMZ2P1, RP11-57C13.5, IL9RP3, MUC21, RP11-366I13.3, RP11-92K2.2, ARFRP1, ILRUN,
RP11-488L18.1, FTH1P4, FDPSP3, VN1R1, AP000354.2, ABCC1, GAPDHP74, RP11-56B16.2, RP4-742C19.12, CTD-2576F9.1, NOP53, HSD17B8, TNFRSF4, RPL31P63, RPL21P33, MYL6P3, EEF1A1P2, RP11-382J24.2, STK38, TMPRSS6, ALG1, EEF1A1P20, SPHK2, CTLA4, RBBP8P1,
USH1G, GAPDHP41, RP11-118F2.2, GAPDHP67, CTB-50L17.2, RP11-380G5.3, AC009414.1, RP11-777J24.1, RP11-203F10.6, SP140, CTC-543D15.1, RP11-193E15.4, GAPDHP21, AC006335.11, HNRNPKP1, RP11-278L15.6, RDH8, RP11-339A7.1, UBXN1, TOX, SIGLEC14, SLC22A9, SSC5D, RP11-613M5.2, GAPDHP71,
RBM5, MCTP2, RP11-369K16.1, GAPDHP68, CTB-33G10.1, RP11-368J21.3, GAPDHP66, ZNF597, SRRM5, SLC26A10P, MDC1, CTR9, FTH1P23, HLA-DQB2, AC073052.1, TRGV3, RP11-23J18.1, FAM216B, PABPC1P7, HLA-J, RAC1P2, ZBTB43, IFT88, GAPDHP70, ADAMTS20,
FMO9P, ZGPAT, MTCO1P24, RPL4P5, PKD2L2, AC010733.5, EEF1A1P8, GAPDHP25, F5, RASGRF2, FBXW12, HNRNPUP1, AC007325.3, AC023491.1, CCNT1, RPS26P28, FOXI3, GAPDHP64, ZBP1, EOMES, EEF1A1P1, AL365202.1, SH3BP5, EEF1A1P24, ADCY10,
MIGA2, TAFA2, TMCO4, ADGRD1, TPRN, USP50, ZNF592, MYL6P2, IGHVII-28-2, EEF1A1P22, MGRN1, IQSEC1, IRS2, GAPDHP58, RP11-159J3.1, FTH1P21, PTK2B, ARRDC5, PRKD1, EPN2, EEF1A1P26, EPC1, RP11-756A22.7, CRTC3, GAPDHP2,
SELENOS, CRB1, MAGEA10, ZP2, WFDC8, PNPLA8, ARRDC2, NKD2, DUXA, ATP11A, DMRT1, HSPA8P5, ZBTB16, GAREM1, TAF1, EEF1A1P38, RPL21P75, EEF1A1P29, ENPP7, GAPDHP40, ALPK1, ZNF181, APRT, CCR6, CD2,
TBL1X, EEF1A1P4, DYDC2, EBF2, SLAMF1, CCDC9, ZNF423, GLRA1, FOXP3, FTH1P3, ANGPTL2, AC138969.4, RP11-734J24.1, EEF1A1P14, DDR2, BRD1, NCOA1, HSPA1L, TRIM24, SPATA2P1, KRT17P3, OR7E105P, H6PD, GAPDHP15, RP11-104D3.2,
PTPN22, ZNF384, RPL4P1, TAF5, NPM1P42, RGPD3, RALGDS, ADPRH, PURA, PLXNA4, KRTAP5-5, AMY1A, BCAR1P2, HSPG2, CNRIP1, ACSL6, PARN, DNAAF6, HMGN1P2, AC002523.1, MARF1, ARSF, RPRD1B, TSPYL4, TRPV2,
CSF2RB, NR1H3, AC114814.2, SEMA3G, AC005086.1, ARID5A, BTNL9, MTND2P17, RUFY3, EBF1, GLTPD2, AC093166.2, MRPS21P2, SPATA21, OR7A18P, GAPDHP45, IZUMO1R, U51561.1, MAGEH1, CTD-2555K7.3, RFX7, RP11-345P4.11, RPSAP34, NUS1P3, POM121L10P
